Organism: Homo sapiens
Source: Rat Genome Database Pathway Ontology annotations
Evidence codes: EXP inferred from experiment

Genes annotated directly: EXP from SMPDB (80):
- FXYD2 (FXYD domain containing ion transport regulator 2)
- SLC8A1 (solute carrier family 8 member A1)
- GRIN2A (glutamate ionotropic receptor NMDA type subunit 2A)
- TPM1 (tropomyosin 1)
- KCNJ2 (potassium inwardly rectifying channel subfamily J member 2)
- POMC (proopiomelanocortin)
- KCNA5 (potassium voltage-gated channel subfamily A member 5)
- HTR1A (5-hydroxytryptamine receptor 1A)
- CYP1A2 (cytochrome P450 family 1 subfamily A member 2)
- ABCC9 (ATP binding cassette subfamily C member 9)
- KCNE1 (potassium voltage-gated channel subfamily E regulatory subunit 1)
- KCNH2 (potassium voltage-gated channel subfamily H member 2)
- ITPR1 (inositol 1,4,5-trisphosphate receptor type 1)
- TPM2 (tropomyosin 2)
- CACNA1C (calcium voltage-gated channel subunit alpha1 C)
- SNTB2 (syntrophin beta 2)
- SNTA1 (syntrophin alpha 1)
- CYP3A4 (cytochrome P450 family 3 subfamily A member 4)
- KCNJ4 (potassium inwardly rectifying channel subfamily J member 4)
- SCN1B (sodium voltage-gated channel beta subunit 1)
- ATP1B2 (ATPase Na+/K+ transporting subunit beta 2)
- KCNJ3 (potassium inwardly rectifying channel subfamily J member 3)
- ATP2A2 (ATPase sarcoplasmic/endoplasmic reticulum Ca2+ transporting 2)
- TNNI3 (troponin I3, cardiac type)
- SLC6A3 (solute carrier family 6 member 3)
- CHRM2 (cholinergic receptor muscarinic 2)
- SNTB1 (syntrophin beta 1)
- ALG10B (ALG10 alpha-1,2-glucosyltransferase B)
- AGTR1 (angiotensin II receptor type 1)
- SLC6A4 (solute carrier family 6 member 4)
- ATP1A4 (ATPase Na+/K+ transporting subunit alpha 4)
- TNNC1 (troponin C1, slow skeletal and cardiac type)
- KCNJ11 (potassium inwardly rectifying channel subfamily J member 11)
- TNNC2 (troponin C2, fast skeletal type)
- CACNA1G (calcium voltage-gated channel subunit alpha1 G)
- KCNIP2 (potassium voltage-gated channel interacting protein 2)
- KCNE2 (potassium voltage-gated channel subfamily E regulatory subunit 2)
- CALM1 (calmodulin 1)
- KCNJ5 (potassium inwardly rectifying channel subfamily J member 5)
- PLN (phospholamban)
- KCNQ1 (potassium voltage-gated channel subfamily Q member 1)
- CACNA1H (calcium voltage-gated channel subunit alpha1 H)
- GRIN3A (glutamate ionotropic receptor NMDA type subunit 3A)
- ATP1A1 (ATPase Na+/K+ transporting subunit alpha 1)
- SCN10A (sodium voltage-gated channel alpha subunit 10)
- KCND3 (potassium voltage-gated channel subfamily D member 3)
- ADRA1A (adrenoceptor alpha 1A)
- ADRB1 (adrenoceptor beta 1)
- ATP1B3 (ATPase Na+/K+ transporting subunit beta 3)
- TNNT3 (troponin T3, fast skeletal type)
- TNNT1 (troponin T1, slow skeletal type)
- PRKAR1A (protein kinase cAMP-dependent type I regulatory subunit alpha)
- DLG1 (discs large MAGUK scaffold protein 1)
- PRKACA (protein kinase cAMP-activated catalytic subunit alpha)
- ATP1A3 (ATPase Na+/K+ transporting subunit alpha 3)
- PCSK2 (proprotein convertase subtilisin/kexin type 2)
- TNNI1 (troponin I1, slow skeletal type)
- ATP1A2 (ATPase Na+/K+ transporting subunit alpha 2)
- SCN5A (sodium voltage-gated channel alpha subunit 5)
- ATP1B4 (ATPase Na+/K+ transporting family member beta 4)
- KCND2 (potassium voltage-gated channel subfamily D member 2)
- RYR2 (ryanodine receptor 2)
- DRD1 (dopamine receptor D1)
- OPRM1 (opioid receptor mu 1)
- KCNK1 (potassium two pore domain channel subfamily K member 1)
- CHRNB2 (cholinergic receptor nicotinic beta 2 subunit)
- CACNA2D2 (calcium voltage-gated channel auxiliary subunit alpha2delta 2)
- ATP1B1 (ATPase Na+/K+ transporting subunit beta 1)
- GRIN1 (glutamate ionotropic receptor NMDA type subunit 1)
- TNNI2 (troponin I2, fast skeletal type)
- ABCC8 (ATP binding cassette subfamily C member 8)
- KCNJ8 (potassium inwardly rectifying channel subfamily J member 8)
- MYLK (myosin light chain kinase)
- CACNA1A (calcium voltage-gated channel subunit alpha1 A)
- CHRNA4 (cholinergic receptor nicotinic alpha 4 subunit)
- PLCB1 (phospholipase C beta 1)
- HCN4 (hyperpolarization activated cyclic nucleotide gated potassium channel 4)
- SLC6A2 (solute carrier family 6 member 2)
- CACNB1 (calcium voltage-gated channel auxiliary subunit beta 1)
- TNNT2 (troponin T2, cardiac type)

Pathway: lidocaine pharmacodynamics pathway
The pathway of lidocaine-target interaction and of the biochemical or physiological responses to drug. Lidocaine is an important class 1b antiarrhythmic drug also used as a local anesthetic. Genetic variations can cause differences in the response of the organism to the drug.
Identifier: PW:0002538
Parent terms: is a lidocaine drug pathway
